microRNA set: Liposarcoma
Species: Homo sapiens
Database: miEAA, MNDR precursor

microRNAs (544):
hsa-let-7a-1, hsa-let-7a-2, hsa-let-7a-3, hsa-let-7b, hsa-let-7c, hsa-let-7d, hsa-let-7e, hsa-let-7f-1, hsa-let-7f-2, hsa-let-7g, hsa-let-7i, hsa-mir-1-1, hsa-mir-1-2, hsa-mir-100, hsa-mir-101-1, hsa-mir-101-2, hsa-mir-103a-1, hsa-mir-103a-2, hsa-mir-103b-1, hsa-mir-103b-2, hsa-mir-105-1, hsa-mir-105-2, hsa-mir-106a, hsa-mir-106b, hsa-mir-10a,
hsa-mir-10b, hsa-mir-1179, hsa-mir-1180, hsa-mir-1181, hsa-mir-1183, hsa-mir-1184-1, hsa-mir-1202, hsa-mir-1207, hsa-mir-122, hsa-mir-1224, hsa-mir-1227, hsa-mir-1228, hsa-mir-1229, hsa-mir-1231, hsa-mir-1233-1, hsa-mir-1233-2, hsa-mir-1234, hsa-mir-1236, hsa-mir-124-1, hsa-mir-124-2, hsa-mir-124-3, hsa-mir-1245a, hsa-mir-1245b, hsa-mir-1246, hsa-mir-1247,
hsa-mir-1249, hsa-mir-1256, hsa-mir-1258, hsa-mir-125a, hsa-mir-125b-1, hsa-mir-125b-2, hsa-mir-126, hsa-mir-1260a, hsa-mir-1266, hsa-mir-127, hsa-mir-1271, hsa-mir-1273c, hsa-mir-1275, hsa-mir-128-1, hsa-mir-128-2, hsa-mir-1285-1, hsa-mir-1285-2, hsa-mir-1286, hsa-mir-1287, hsa-mir-129-1, hsa-mir-129-2, hsa-mir-1290, hsa-mir-1293, hsa-mir-1296, hsa-mir-1301,
hsa-mir-1302-1, hsa-mir-1302-2, hsa-mir-1302-3, hsa-mir-1302-4, hsa-mir-1302-5, hsa-mir-1302-6, hsa-mir-1302-7, hsa-mir-1302-8, hsa-mir-1303, hsa-mir-1305, hsa-mir-130a, hsa-mir-130b, hsa-mir-132, hsa-mir-1322, hsa-mir-1323, hsa-mir-133a-1, hsa-mir-133a-2, hsa-mir-133b, hsa-mir-134, hsa-mir-135a-1, hsa-mir-135a-2, hsa-mir-135b, hsa-mir-136, hsa-mir-138-1, hsa-mir-138-2,
hsa-mir-139, hsa-mir-140, hsa-mir-141, hsa-mir-142, hsa-mir-143, hsa-mir-144, hsa-mir-145, hsa-mir-1469, hsa-mir-146a, hsa-mir-146b, hsa-mir-1471, hsa-mir-147a, hsa-mir-147b, hsa-mir-148a, hsa-mir-148b, hsa-mir-149, hsa-mir-150, hsa-mir-151a, hsa-mir-151b, hsa-mir-152, hsa-mir-153-1, hsa-mir-153-2, hsa-mir-154, hsa-mir-155, hsa-mir-15a,
hsa-mir-15b, hsa-mir-16-1, hsa-mir-16-2, hsa-mir-17, hsa-mir-181a-1, hsa-mir-181a-2, hsa-mir-181b-1, hsa-mir-181b-2, hsa-mir-181c, hsa-mir-181d, hsa-mir-182, hsa-mir-1827, hsa-mir-183, hsa-mir-184, hsa-mir-185, hsa-mir-186, hsa-mir-187, hsa-mir-188, hsa-mir-18a, hsa-mir-18b, hsa-mir-1909, hsa-mir-190a, hsa-mir-190b, hsa-mir-191, hsa-mir-1915,
hsa-mir-192, hsa-mir-193a, hsa-mir-193b, hsa-mir-194-1, hsa-mir-194-2, hsa-mir-195, hsa-mir-196a-1, hsa-mir-196a-2, hsa-mir-196b, hsa-mir-197, hsa-mir-1972-1, hsa-mir-198, hsa-mir-199a-1, hsa-mir-199a-2, hsa-mir-199b, hsa-mir-19a, hsa-mir-19b-1, hsa-mir-19b-2, hsa-mir-200a, hsa-mir-200b, hsa-mir-200c, hsa-mir-202, hsa-mir-203a, hsa-mir-204, hsa-mir-205,
hsa-mir-206, hsa-mir-208a, hsa-mir-208b, hsa-mir-20a, hsa-mir-20b, hsa-mir-21, hsa-mir-210, hsa-mir-211, hsa-mir-2110, hsa-mir-212, hsa-mir-214, hsa-mir-215, hsa-mir-216a, hsa-mir-216b, hsa-mir-217, hsa-mir-218-1, hsa-mir-218-2, hsa-mir-22, hsa-mir-221, hsa-mir-222, hsa-mir-223, hsa-mir-224, hsa-mir-2355, hsa-mir-23a, hsa-mir-23b,
hsa-mir-24-1, hsa-mir-24-2, hsa-mir-25, hsa-mir-26a-1, hsa-mir-26a-2, hsa-mir-26b, hsa-mir-27a, hsa-mir-27b, hsa-mir-28, hsa-mir-2861, hsa-mir-296, hsa-mir-297, hsa-mir-298, hsa-mir-299, hsa-mir-29a, hsa-mir-29b-1, hsa-mir-29b-2, hsa-mir-29c, hsa-mir-300, hsa-mir-301a, hsa-mir-301b, hsa-mir-302a, hsa-mir-302b, hsa-mir-302c, hsa-mir-302d,
hsa-mir-302e, hsa-mir-302f, hsa-mir-30a, hsa-mir-30b, hsa-mir-30c-1, hsa-mir-30c-2, hsa-mir-30d, hsa-mir-30e, hsa-mir-31, hsa-mir-3130-1, hsa-mir-3130-2, hsa-mir-3148, hsa-mir-3151, hsa-mir-3163, hsa-mir-3179-1, hsa-mir-3179-2, hsa-mir-3179-3, hsa-mir-3186, hsa-mir-3196, hsa-mir-32, hsa-mir-320a, hsa-mir-320b-1, hsa-mir-320b-2, hsa-mir-320c-1, hsa-mir-320c-2,
hsa-mir-320d-1, hsa-mir-320d-2, hsa-mir-320e, hsa-mir-323a, hsa-mir-323b, hsa-mir-324, hsa-mir-325, hsa-mir-326, hsa-mir-328, hsa-mir-329-1, hsa-mir-329-2, hsa-mir-330, hsa-mir-331, hsa-mir-335, hsa-mir-337, hsa-mir-338, hsa-mir-339, hsa-mir-33a, hsa-mir-33b, hsa-mir-340, hsa-mir-342, hsa-mir-345, hsa-mir-346, hsa-mir-34a, hsa-mir-34b,
hsa-mir-34c, hsa-mir-361, hsa-mir-362, hsa-mir-363, hsa-mir-365a, hsa-mir-365b, hsa-mir-367, hsa-mir-369, hsa-mir-370, hsa-mir-371a, hsa-mir-372, hsa-mir-373, hsa-mir-374a, hsa-mir-374b, hsa-mir-375, hsa-mir-376a-1, hsa-mir-376a-2, hsa-mir-376b, hsa-mir-376c, hsa-mir-377, hsa-mir-378a, hsa-mir-378b, hsa-mir-378c, hsa-mir-378d-1, hsa-mir-378d-2,
hsa-mir-378e, hsa-mir-378f, hsa-mir-378g, hsa-mir-378h, hsa-mir-378i, hsa-mir-379, hsa-mir-381, hsa-mir-382, hsa-mir-383, hsa-mir-384, hsa-mir-3940, hsa-mir-409, hsa-mir-410, hsa-mir-411, hsa-mir-421, hsa-mir-422a, hsa-mir-423, hsa-mir-424, hsa-mir-425, hsa-mir-4257, hsa-mir-4306, hsa-mir-431, hsa-mir-432, hsa-mir-433, hsa-mir-448,
hsa-mir-449b, hsa-mir-449c, hsa-mir-450a-1, hsa-mir-450a-2, hsa-mir-450b, hsa-mir-451a, hsa-mir-451b, hsa-mir-452, hsa-mir-454, hsa-mir-455, hsa-mir-483, hsa-mir-484, hsa-mir-485, hsa-mir-486-1, hsa-mir-487a, hsa-mir-487b, hsa-mir-488, hsa-mir-489, hsa-mir-490, hsa-mir-491, hsa-mir-493, hsa-mir-494, hsa-mir-495, hsa-mir-497, hsa-mir-498,
hsa-mir-499a, hsa-mir-499b, hsa-mir-500a, hsa-mir-500b, hsa-mir-501, hsa-mir-502, hsa-mir-503, hsa-mir-504, hsa-mir-505, hsa-mir-506, hsa-mir-507, hsa-mir-508, hsa-mir-509-1, hsa-mir-509-2, hsa-mir-509-3, hsa-mir-510, hsa-mir-511, hsa-mir-512-1, hsa-mir-512-2, hsa-mir-513a-1, hsa-mir-513a-2, hsa-mir-513b, hsa-mir-513c, hsa-mir-514a-1, hsa-mir-514a-2,
hsa-mir-514a-3, hsa-mir-515-1, hsa-mir-515-2, hsa-mir-516a-1, hsa-mir-516a-2, hsa-mir-516b-1, hsa-mir-516b-2, hsa-mir-517a, hsa-mir-517c, hsa-mir-518a-1, hsa-mir-518a-2, hsa-mir-518b, hsa-mir-518c, hsa-mir-518e, hsa-mir-518f, hsa-mir-519a-1, hsa-mir-519a-2, hsa-mir-519b, hsa-mir-519c, hsa-mir-519d, hsa-mir-519e, hsa-mir-520a, hsa-mir-520b, hsa-mir-520c, hsa-mir-520d,
hsa-mir-520e, hsa-mir-520f, hsa-mir-520g, hsa-mir-520h, hsa-mir-521-1, hsa-mir-521-2, hsa-mir-522, hsa-mir-523, hsa-mir-524, hsa-mir-525, hsa-mir-526a-1, hsa-mir-526a-2, hsa-mir-526b, hsa-mir-527, hsa-mir-532, hsa-mir-539, hsa-mir-542, hsa-mir-544a, hsa-mir-544b, hsa-mir-545, hsa-mir-548a-1, hsa-mir-548a-2, hsa-mir-548a-3, hsa-mir-548b, hsa-mir-548c,
hsa-mir-548d-1, hsa-mir-548d-2, hsa-mir-550a-1, hsa-mir-550a-2, hsa-mir-550a-3, hsa-mir-550b-1, hsa-mir-550b-2, hsa-mir-551a, hsa-mir-552, hsa-mir-557, hsa-mir-561, hsa-mir-564, hsa-mir-567, hsa-mir-569, hsa-mir-570, hsa-mir-571, hsa-mir-572, hsa-mir-574, hsa-mir-575, hsa-mir-577, hsa-mir-582, hsa-mir-583, hsa-mir-584, hsa-mir-589, hsa-mir-590,
hsa-mir-591, hsa-mir-592, hsa-mir-593, hsa-mir-595, hsa-mir-596, hsa-mir-598, hsa-mir-599, hsa-mir-600, hsa-mir-601, hsa-mir-602, hsa-mir-603, hsa-mir-605, hsa-mir-608, hsa-mir-610, hsa-mir-611, hsa-mir-612, hsa-mir-614, hsa-mir-615, hsa-mir-616, hsa-mir-617, hsa-mir-619, hsa-mir-621, hsa-mir-622, hsa-mir-624, hsa-mir-625,
hsa-mir-627, hsa-mir-628, hsa-mir-629, hsa-mir-630, hsa-mir-632, hsa-mir-633, hsa-mir-635, hsa-mir-637, hsa-mir-638, hsa-mir-640, hsa-mir-641, hsa-mir-642a, hsa-mir-642b, hsa-mir-646, hsa-mir-647, hsa-mir-648, hsa-mir-650, hsa-mir-652, hsa-mir-654, hsa-mir-655, hsa-mir-657, hsa-mir-658, hsa-mir-659, hsa-mir-660, hsa-mir-661,
hsa-mir-662, hsa-mir-663a, hsa-mir-663b, hsa-mir-664a, hsa-mir-668, hsa-mir-671, hsa-mir-675, hsa-mir-7-1, hsa-mir-7-2, hsa-mir-7-3, hsa-mir-708, hsa-mir-711, hsa-mir-718, hsa-mir-744, hsa-mir-758, hsa-mir-760, hsa-mir-765, hsa-mir-766, hsa-mir-767, hsa-mir-769, hsa-mir-873, hsa-mir-874, hsa-mir-885, hsa-mir-9-1, hsa-mir-9-2,
hsa-mir-9-3, hsa-mir-922, hsa-mir-92a-1, hsa-mir-92a-2, hsa-mir-92b, hsa-mir-93, hsa-mir-933, hsa-mir-935, hsa-mir-938, hsa-mir-941-1, hsa-mir-941-3, hsa-mir-941-4, hsa-mir-942, hsa-mir-944, hsa-mir-95, hsa-mir-96, hsa-mir-98, hsa-mir-99a, hsa-mir-99b
